Organism: Homo sapiens
Source: DisGeNET, all sources
Class: Disease or Syndrome

Score 0.3 or more (4):
- TP53 (tumor protein p53)
- CHEK2 (checkpoint kinase 2)
- MDM2 (MDM2 proto-oncogene)
- CDKN2A (cyclin dependent kinase inhibitor 2A)

Score 0.1 to 0.3 (1):
BRCA2

Score below 0.1, mostly text-mined (71):
- BRCA1 (BRCA1 DNA repair associated)
- EGFR (epidermal growth factor receptor)
- ERBB2 (erb-b2 receptor tyrosine kinase 2)
- PTEN (phosphatase and tensin homolog)
- RUNX1 (RUNX family transcription factor 1)
- CYP19A1 (cytochrome P450 family 19 subfamily A member 1)
- H2AX (H2A.X variant histone)
- IDH1 (isocitrate dehydrogenase (NADP(+)) 1)
- PKM (pyruvate kinase M1/2)
- RAF1 (Raf-1 proto-oncogene, serine/threonine kinase)
- RNASE3 (ribonuclease A family member 3)
- RPS19 (ribosomal protein S19)
- DDX41 (DEAD-box helicase 41)
- MIR605 (microRNA 605)
- AR (androgen receptor)
- ATM (ATM serine/threonine kinase)
- B2M (beta-2-microglobulin)
- BCL2 (BCL2 apoptosis regulator)
- CAV1 (caveolin 1)
- CD44 (CD44 molecule (IN blood group))
- CDH1 (cadherin 1)
- CDK2 (cyclin dependent kinase 2)
- CDKN1A (cyclin dependent kinase inhibitor 1A)
- CDKN2B (cyclin dependent kinase inhibitor 2B)
- CEBPA (CCAAT enhancer binding protein alpha)
- CHEK1 (checkpoint kinase 1)
- CMM (cutaneous malignant melanoma/dysplastic nevus)
- ATF2 (activating transcription factor 2)
- DCK (deoxycytidine kinase)
- DCN (decorin)
- DNA2 (DNA replication helicase/nuclease 2)
- ESR1 (estrogen receptor 1)
- ETV6 (ETS variant transcription factor 6)
- GATA2 (GATA binding protein 2)
- HIF1A (hypoxia inducible factor 1 subunit alpha)
- HSP90AA1 (heat shock protein 90 alpha family class A member 1)
- IFNA1 (interferon alpha 1)
- IFNA13 (interferon alpha 13)
- IGFBP7 (insulin like growth factor binding protein 7)
- IRF7 (interferon regulatory factor 7)
- MLH1 (mutL homolog 1)
- MUTYH (mutY DNA glycosylase)
- NF1 (neurofibromin 1)
- NF2 (NF2, moesin-ezrin-radixin like (MERLIN) tumor suppressor)
- PCNA (proliferating cell nuclear antigen)
- RB1 (RB transcriptional corepressor 1)
- SFRP2 (secreted frizzled related protein 2)
- SHH (sonic hedgehog signaling molecule)
- SKP2 (S-phase kinase associated protein 2)
- SMARCB1 (SWI/SNF related BAF chromatin remodeling complex subunit B1)
- SRP72 (signal recognition particle 72)
- TERC (telomerase RNA component)
- TOP2B (DNA topoisomerase II beta)
- WT1 (WT1 transcription factor)
- BAP1 (BRCA1 associated deubiquitinase 1)
- CREG1 (cellular repressor of E1A stimulated genes 1)
- BCL10 (BCL10 immune signaling adaptor)
- RECQL4 (RecQ like helicase 4)
- AHSA1 (activator of HSP90 ATPase activity 1)
- RALBP1 (ralA binding protein 1)
- CPSF6 (cleavage and polyadenylation specific factor 6)
- ANKRD26 (ankyrin repeat domain 26)
- ZDHHC9 (zDHHC palmitoyltransferase 9)
- DLL4 (delta like canonical Notch ligand 4)
- PLXNA3 (plexin A3)
- TWSG1 (twisted gastrulation BMP signaling modulator 1)
- RBM17 (RNA binding motif protein 17)
- AHSA2P (activator of HSP90 ATPase homolog 2, pseudogene)
- DOCK11 (dedicator of cytokinesis 11)
- OCLN (occludin)
- H3P10 (H3 histone pseudogene 10)

Disease: Li-Fraumeni Syndrome
UMLS: C0085390
